ERBB2 Activates PTK6 Signaling
Rattus norvegicus, Reactome, Enrichment Map gene sets

Identifier: 10186701
Note: members projected from human orthologs

Genes (11):
- Nrg2 (neuregulin 2)
- Erbb4 (erb-b2 receptor tyrosine kinase 4)
- Erbb2 (erb-b2 receptor tyrosine kinase 2)
- Erbb3 (erb-b2 receptor tyrosine kinase 3)
- Btc (betacellulin)
- Egfr (epidermal growth factor receptor)
- Hbegf (heparin-binding EGF-like growth factor)
- Nrg3 (neuregulin 3)
- Ereg (epiregulin)
- Egf (epidermal growth factor)
- Ptk6 (protein tyrosine kinase 6)
